# KCNH1

Organism: Homo sapiens
Source: miEAA, miRTarBase mature

microRNAs (28):
hsa-miR-4257 hsa-miR-4290 hsa-miR-335-5p hsa-miR-1911-3p hsa-miR-296-3p hsa-miR-7704 hsa-miR-2467-3p hsa-miR-4673 hsa-miR-7843-5p hsa-miR-4269 hsa-miR-525-5p hsa-miR-6735-5p hsa-miR-339-5p hsa-miR-6715b-5p hsa-miR-4687-5p hsa-miR-6890-5p hsa-miR-34a-5p hsa-miR-505-3p hsa-miR-4645-5p hsa-miR-6753-5p hsa-miR-6879-5p hsa-miR-520a-5p hsa-miR-615-5p hsa-miR-4632-5p hsa-miR-1233-3p
hsa-miR-7113-3p hsa-miR-508-5p hsa-miR-4436b-3p
